Organism: Mus musculus
Source: PathWhiz, Enrichment Map gene sets
Note: members projected from human orthologs

Genes (5):
- Cept1 (choline/ethanolaminephosphotransferase 1)
- Agps (alkylglycerone phosphate synthase)
- Plpp1 (phospholipid phosphatase 1)
- Gnpat (glyceronephosphate O-acyltransferase)
- Agpat1 (1-acylglycerol-3-phosphate O-acyltransferase 1)

Pathway: Plasmalogen Synthesis
Identifier: PW000170
